GO term: recombination hotspot binding
Species: Canis lupus familiaris
Database: Gene Ontology annotations
Description: Binding to a genomic region which promotes recombination.
Identifier: GO:0010844
Synonyms: DNA binding, recombination hotspot
Parent terms: is a DNA binding
Aspect: molecular function
Evidence codes: IEA electronic annotation

Genes annotated directly (2):
- LOC100686099 (zinc finger protein 84): enables, IEA
- ZNF467 (zinc finger protein 467): enables, IEA
